23132/87
Homo sapiens, Harmonizome dataset Klijn et al., Nat. Biotechnol., 2015 Cell Line Gene Expression Profiles

Set type: cell line
Association: gene-cell line associations by differential expression of gene across cell lines
Measurement: gene expression by RNA-seq

High expression (769):
WFDC21P, ROPN1L, TMED6, STAM2, ATP1B1, UTP20, SPAG1, URB1, UQCRC2, PBLD, GSTCD, NOXO1, C2orf72, OAS1, POC1B-GALNT4, TRIM36, TNFRSF11A, GALNT4, LANCL1, MIR4720, FA2H, GMDS, CNBD2, PLAAT3, ALDH2,
PTBP3, DGAT1, EMC2, SEC23B, GPX2, DYNLT3, SMAD2, MRAP, TMEM54, OCIAD2, ACBD5, S100A6, AQP3, C8G, OPLAH, MKRN2OS, ANKRD36BP1, IL17RB, HSPA4L, RNF19B, CYC1, SLC18B1, KCNH3, SFT2D2, DENND1C,
POC1B, GUCY2C, HEATR5A, PNLDC1, RHOA, SDC4, IQGAP2, PPA2, RNASE4, FAM8A1, FXYD3, EBAG9, DNAJC22, NANS, MYO1D, CCDC51, CARMIL1, PDSS2, C9orf152, GDPGP1, SYNGR3, DNAAF4, POLR2K, GAN, NME7,
SLC25A23, UEVLD, SGPP2, NR4A2, ANG, STK4-DT, CMPK1, MRPL13, NMNAT1, PLEKHB2, COQ3, DYNLL1, EHF, DECR1, RABL3, AHCYL2, IRAK2, PSMD1, G3BP2, TMEM238, GNPNAT1, RAB40B, NQO1, POP1, RCHY1,
C3orf49, CRYZ, TJP3, SLC35A3, GRSF1, SNHG9, CHMP2B, NOSTRIN, ATP5F1EP2, NDUFB9, C1orf226, NR4A1, SH3BGRL2, CACNB2, LOC100506248, CYB5B, PTMA, MMAA, GPD1, CDIPTOSP, VMA22, RELCH, TCTN3, SNORD4B, FRK,
ARHGAP12, C8orf82, TMEM64, FAM91A1, TRPM4, TFB1M, TMEM38B, GSTO2, CMBL, GOLPH3L, SLC44A4, PIGN, DCAF13, SACK1H, CIMIP2B, PAFAH2, SDCBP2, NAT1, CELA2B, TTLL13, C8orf33, KCNRG, BTBD8, ZMYND15, PDCD6IP,
PLPP1, HPSE, TOR1AIP2, PDHX, CHDH, DDAH1, ALDH3A2, GINS1, COX20, XPNPEP3, HGD, LRRC1, FERMT1, SREK1IP1, YWHAZ, SYBU, HSD11B2, BCL6B, CACYBP, TMEM220, ABHD10, PPM1N, SH3YL1, LDHD, THEM4,
GALK2, GABPB2, ERN2, MGST3, TMEM62, PEX3, LOC100128979, DQX1, PTP4A1, CYSTM1, AP1S3, SOD2, HYAL1, PGGT1B, ARL1, MANSC1, HDAC1, IDH1, SAMD12, TMEM144, HSD3B7, SLC39A10, GOT1, TKTL1, NUDCD1,
SDHC, FRRS1, ACADSB, ABHD17C, HIGD1A, MMACHC, PEX7, TBC1D31, MCCC2, CFAP126, PLPP2, ACADS, CYRIB, DHRS2, PRELID3B, EPB41L4B, SLC45A4, RETREG1, COX6C, EEIG2, MROH6, CCDC175, GNPDA2, CD46, MIPEP,
GATM, ENY2, TPRG1L, APEH, ABLIM1, BKGD, LOC730081, RPS6KA1, ZNF321P, DTWD2, ETHE1, NT5DC1, ICOSLG, LOC100130746, M1AP, DLD, COX15, SPOPL, RBBP9, ACOX1, ATP5F1C, ARMC7, MRPL35, RNF145, SLC31A1,
LOC100507487, GRHL3, TSPAN15, CERS6, IDI2-AS1, DHX15, GALNT7, ESCO2, CCT3, KANK3, LINC00987, EFCAB14-AS1, SREBF1, MTCH2, PYGB, NEIL2, SERINC5, THEM6, ADSS1, SLC12A2, IFNGR1, TMEM164, TLCD3A, FUCA2, UQCRB,
GSTP1, MISP, ACOT11, HSD17B4, CXCL16, KLF5, IDE, KCTD9, KLF3-AS1, SLK, PTDSS1, IDI1, ARHGAP26, SLMO2-ATP5E, SUCLA2, SLC25A12, C22orf15, PRR15L, MED11, FDXACB1, DSCC1, IDH1-AS1, EFCAB14, NAPRT, TRMT10C,
SULT2B1, INE2, NFE2L2, SLC8B1, FBXO36, GCSHP3, CXADR, RHOBTB1, OTX1, CSTF1, KRTCAP3, PLS1, MIR4685, MTMR11, CHRAC1, MRPL50, PIERCE2, BTG3, SERHL2, ISOC1, C4orf33, AGL, CBR1, NADK2, CEMIP,
NECTIN3, PAQR8, BICDL3P, LOC100507546, SMAD1, SLC35G1, PTK6, SLC66A3, PLCL2, S100A14, PARGP1, LAPTM4B, SPTY2D1, PSCA, CALM1, SLC25A32, GDI2, MISFA, GRIN2C, HPCA, NAPEPLD, OCLN, CA5B, FAM151A, NFKBIB,
TPM3, ZNF57, BAIAP2L2, URB1-DT, MIR1244-2, CIMIP7, TFCP2L1, RWDD2A, FAM162A, DOK4, WASHC5, KRR1, LPAR6, EIF3H, MTDH, FGFR4, LOC646999, SEL1L, KLHL35, IBTK, FUT2, VPS4B, SEMA4G, TMEM253, ID3,
DHRS4L1, MIR573, BAG1, PREP, SAR1B, TRMT10A, P2RX4, C11orf16, RAD21, TGIF1, STEAP1, MAP1LC3B2, PLEKHG1, FAM107B, TMEM41B, GLIPR1L1, FAM81A, CARNMT1, SEPTIN2, CPS1, ARL9, SEC24B-AS1, ZBED5-AS1, LOC100287290, FBXO16,
INO80C, ZNF816-ZNF321P, HSPA1B, PSEN1, SERPINB8, RND1, MYL12B, TMEM53, METAP1, TACC2, GTF2H2C, NDUFS1, FAM227B, ECHDC1, NUP210L, PDXK, GLOD4, CDHR5, FBXL22, SIM2, PCBD1, SUCLG1, ZNF252P-AS1, LDAF1, HDGF,
SLCO4A1, TMBIM1, ZNRF3, FAM135A, TOM1L1, SCD, COQ9, ZNF619, ETFDH, SLC16A13, GPI, PRODH, IL32, PPIC, GSR, LOC100133286, MCU, LYN, LOC645405, CDK2AP2, GLTPD2, TXNDC12, SETD9, ASIP, MIR937,
LOC401068, AMN, BORCS7, OAS3, ULBP3, TMED2, MIR4695, RNF139, NFKBIA, SGK2, UCK2, KLF3, RARRES1, SNX27, CD47, HP11026, HPDL, ZNF264, RAD21-AS1, HSBP1L1, GUF1, SORD, STK38L, GNPDA1, MTERF3,
CALML4, SFMBT1, GON7, NCOA7, FN3K, NDC1, DNAH7, MRRF, GPRC5A, GALNT11, CYB5R4, CFB, RAB25, ACRBP, RIDA, MRPS9, PCCB, EIF5AL1, PIK3R1, FPGT-TNNI3K, SLC9A1, GTPBP4, BTBD3, PRKAG1, ATP5F1B,
UBE2K, MUC1, ME2, ATP5F1A, RDH5, TMCC3, LOH12CR2, LMBRD1, PCOTH, HSPA1A, GFUS, ALDH9A1, GSKIP, FDFT1, GCLC, NDUFS2, PUF60, TOR1AIP1, PRRG4, MTFMT, CASP6, UBA5, EIF3IP1, EFR3A, PKDREJ,
VASP, LARP4B, ZBED3, ZMYM1, ATP8B1, NABP2, PHACTR2, GRID2IP, WASH7P, DPY19L4, UQCRHL, PRSS36, MDH2, MED18, PIGF, ADCY4, SLC35D1, FECH, IQCN, ZMYND12, BDH2, LHPP, AP1AR, C1D, AURKC,
RSPH1, LRRC73, EFNA1, GRTP1, VPS28, SLC37A1, VWA7, TMEM191A, SLC39A1, SMPD5, UQCR10, ZNF587B, HID1, PLEKHA1, ACER2, HSD17B11, ID1, ECT2, KLHL23, POMK, HMGA1P4, FRAT2, DLEC1, SLCO4A1-AS1, MYO5B,
DESI2, CCNB3, ARPC5, YWHAB, SLC67A1-AS, EML2, API5, PTPN3, NIPAL2, ELOVL7, AKAP1, CFAP418, C8orf76, MIR3658, AKR7L, CADPS2, KCNIP4, ATP6V1C1, SMPDL3A, PDZD8, AKR7A3, BIRC3, DNAJA4, BPHL, MYH14,
PPP2CB, APOOL, LYG1, SPR, FUT2BP, ATP5MC3, PRXL2B, ANXA4, RBMXL1, TRIAP1, SLC67A2, MICOS10, CHCHD10, SMAD5-AS1, EPHB3, C1QTNF9B, TRMO, LIPH, GRIN2D, CPLX1, STX17-AS1, FHIP1A, SVIP, FNDC3A, CIDEC,
TM7SF3, PHOSPHO2-KLHL23, PDHB, CNIH1, PER2, LYPD3, PPP1R16A, AMIGO1, PGAM5, EI24, TMEM182, PGM3, PRELID2, THAP5, SLC67A1, RHPN2, TMBIM6, IDI2, RPL22L1, CAPS2, ARHGEF16, SSR3, SLC25A3, RNASEK, BIK,
DERL1, RELL1, GPR35, MECOM, NBN, STEAP2, AP5M1, MPZL3, CHUK, USP3, LOC100505549, TLCD4, SERF2-C15ORF63, TRIP10, PLLP, LOC100093631, LOC143666, ALAS1, BCKDHB, HNF1A, MUC3B, NBEAL2, EPS8, CCNP, SLX1A-SULT1A3,
CLDN12, IMPACT, STK39, PADI2, AIMP1, METTL8, ASAH2B, MARVELD3, METTL13, SLC35A1, SLC25A26, OTUD6B-AS1, ZCCHC2, HYPK, RDH13, RBM47, ABTB1, CGN, DNAJC10, SRD5A3, FAM13A, AZIN1, ST3GAL1, S100A11, GDPD1,
ACE, C1GALT1, HSPD1, TMEM168, EIF4E2, ST7-OT4, LRRC57, COX5B, PPID, PDHA1, AIFM1, ATL3, UQCRC1, TMEM141, DDC, CDC42, GALNT1, PAFAH1B2, PIP4K2C, PDE4D, SMAGP, KRT8, OXSM, HACL1, TMEM147,
TMEM116, ATP5ME, TMEM123, DNAJB14, TMEM52, RGS9BP, SCAMP1, LOC401127, TMEM184C, ZNF484, PRDX3, ALDH6A1, SLC50A1, IQANK1, MAL2, CHP1, SBSPON, ATP5PD, RTN4IP1, SNORA6, CAMK2N1, PROCR, UTP23, PMM2, RAD51,
MTPAP, HNRNPU, RPL8, KCNAB1, SNX14, DEPDC4, DHRS7B, CASP9, DLG3, ADH5, H2AC20, NFKB1, SLC39A9, MMP15, LETM1, DARS2, NARS1, DBT, TTC27

Low expression (750):
THUMPD3, TP53BP1, FBXL9P, KRABD4, FLNA, TNKS2, CASD1, HDAC6, MISO1, C1orf162, NEIL1, BRD7, SCARNA9, CHD6, SRPK3, NUP214, ROCK1, WNK1, ZFP69B, BBS5, RERE, HMGA1P8, SNHG33, TPST1, MOB1B,
ATRX, ZNF107, NIPSNAP2, PRR11, FLJ38717, RNASEH2C, GTF3C1, HUWE1, BSDC1, ZNF383, UBQLN2, MIR4742, GNAS, ZNF519, RB1CC1, LONRF1, KIAA1586, LRIF1, CHFR, EMILIN1, ARID4A, LIX1L, SKIC3, MEX3B, XYLT2,
ZNF506, IL27RA, IPO7, MBD6, FRS3, CELF1, WNT2B, RHNO1, PTPRG-AS1, GMDS-DT, LINC00662, ARHGAP4, LINC01176, KCND1, HEXA, LINC-PINT, TMLHE, PRKDC, USP20, AXIN1, RPP30, CSDE1, RBM5, MLH1, MECP2,
RHOBTB3, DROSHA, HDGFL2, LRP12, SNORA17A, LRP2BP, CCDC39, SPACDR, UBE2E2, TMC2, MPP1, RPL32P3, HVCN1, MDN1, LOC100507346, UNK, TCTN1, RPSAP9, A1BG, KMT2C, GNMT, SNX32, GPR176, SPINDOC, TRRAP,
LARP1, ZNF177, HNRNPCL1, PIP4P2, UBA2, BACE1, UBR4, FP6628, BOD1L1, TEX28, FADS1, ZNF585B, HECTD4, IFRD1, EP400, P3H1, TOGARAM2, ASB8, SNX25, FNBP1, SMAP1, TCEAL4, MINDY1, RIPOR3, GRIK5,
POLG, ZNF614, ZXDC, C1orf220, ZNF12, SPAG9, PKIG, FBRS, TOX4, C2orf81, LOC100505951, OAT, RECQL, SYNM, ORAI2, ZER1, WHAMMP1, ZNF680, MAP3K3, BLMH, GRK3, RTL8B, DEGS1, SLC2A1-DT, LINC01816,
BRD3OS, GCNA, ANKRD26, WAS, MIR4722, MIR4690, BAG2, APBB1, TSC2, ANKHD1, SEMA3F-AS1, KCTD12, ZNF430, ZNF141, STPG4, DUSP5, VPS41, LOC649330, ALKBH3, ARMC5, MTRNR2L8, PRRC2B, TTC14, VLDLR, KMT2D,
ZNF253, N4BP2L1, GGT7, DMTF1, DLL3, KMT2A, TCEAL1, SNRNP27, MACF1, CEL, STOX1, GBF1, SMC6, GUSBP1, SLC13A4, TMEM225B, DENND5A, SAXO2, C11orf68, NHLH1, ADHFE1, ZBED8L, EFHC1, CUL7, ARRDC1-AS1,
TECTA, CYLD, RASGRP3, TAF7, LOC100505942, BNIP2, TSC22D2, PHF19, PPP1R12C, LOC644794, MEAF6, ZNF114, ANKHD1-EIF4EBP3, NKX3-1, ELOVL5, ZNF134, TMEM266, HYCC1, MIR186, PTCH1, PGBD1, AMZ1, ERO1B, S1PR5, SNORA60,
ZNF585A, TBCEL, PHGDH, ABL1, MCM3AP, SLC16A8, URM1, NNT, ODAD3, ZNF530, MIR635, LOC100133331, SMC5-DT, HERC1, STARD3, MCTS1, OBSL1, IGDCC4, NEO1, STAG3L3, TCEAL8, CSF1R, INTS1, NAAA, FLJ42351,
IL12RB2, SHMT2, ZFYVE9, CRYGS, CHPF2, RTL8C, ZNF254, SUGP2, CFAP206, ZNF358, CHIC1, KCNJ13, SIMC1, TUG1, PPP4R3B, SUGCT, FLRT1, SNORD59A, GUSBP2, LOC100507250, TET1, ZNF100, ACBD3, KAT6B, SNORD36B,
CFP, ST7L, LOC100506354, RBM44, SLC26A10P, CCDC136, CHST11, ERFE, TMEM35B, HERC2, PPP1R18, CNOT4, PGS1, TSPYL4, SYNGR1, NUP210, BABAM1, ZNF708, ARHGEF40, CEP170, LOC100507033, CUL1, NKPD1, ERBIN, FXR1,
MON2, KLHL41, TXNDC9, ZNF649, TTC28, NME4, PCNX1, GREB1, ZBTB22, FAM171A2, OCLM, ZNF875, CRAMP1, SEPT5-GP1BB, PPP1R3E, CPLANE1, FHL3, MAN1A2, SENP3, ALOX12B, SSH1, SLC46A3, LOC100289097, CNIH3, PRICKLE2,
SELPLG, BIRC6, ATXN2L, PCED1B, DHX36, SNORA71E, MCF2L2, CHD9, NPTXR, TRIM44, FAM167B, CDK13, MUS81, TCF7L1, LOC220729, BIVM, ANKAR, GAMT, SUZ12P1, HSPH1, NLK, CARD9, YIPF4, KLHL3, ATG2B,
PDZK1, NETO2, METTL22, NR3C1, TMEM150C, BOC, LOC642441, ZNF615, SART1, HDGFL3, KIF7, MTCL2, TEX22, MAPT, TFAP2E, RASA4, HIP1, ZNF319, PODNL1, GDF11, SEC14L1, TOGARAM1, CHD2, NRGN, PHF2,
SNORA75, IQSEC1, IFIT3, LIMD2, ASAP1, ZBTB10, GNL2, HIVEP1, VN1R1, CFAP410, TMCC2, TTBK2, ZNF607, SNORA9, TRPC1, KHDC4, AFAP1L2, FAM171B, ATM, ZFTA, KIF3C, CGNL1, SEPTIN5, ATOSA, MCRIP1,
MIR4691, LYST, RBM33, TLCD5, UBXN6, SIKE1, WASHC4, ZNF268, ZHX3, ZNF217, FAM3A, STPG3-AS1, IPO13, STARD9, ZNF559-ZNF177, FHOD1, SLC9A5, NGFR, MIR324, TGFB1, CERCAM, SMARCD3, USP13, DRAP1, STK32C,
UVRAG, PPFIA4, GFOD3P, MPHOSPH9, MCM3AP-AS1, ZNF527, CBS, HCG18, WWC3, CYP27B1, SLF2, ZFC3H1, PPWD1, PHF12, MSH6, TRIM33, TPPP, ASPNAT, RHBDL3, ATP6V1B1, STK11, BACE1-AS, ZNF655, ADAM11, SNORA55,
ERC1, SNX29, POGLUT3, RGS20, FERMT2, BLVRA, MORF4L1, DDX20, ZNF514, ZDHHC2, B4GALNT1, EFNB3, ZBTB18, RASGRP1, INTS7, ALMS1, LOC100133039, LOC100507656, CMA1, MIR671, SMG1, MIR5047, CEP164, NKTR, TNRC6A,
MEGF8, INPPL1, CPD, BGLAP, FAT2, FGFR1, TMEM59L, LRIG2, TBC1D13, SNORD94, ENG, MLF1, CAD, SPATA31H1, DNAH11, TUBGCP6, DCP1B, SETD1B, LRRC37A6P, BNIP3, NR2C2, SZT2, ZNF671, CPNE2, GNAI1,
CACHD1, MORN4, RCOR3, CAMK1D, MYEF2, HDAC7, MYO9A, LOC100505620, CMTM3, MED16, STK17A, AP3M2, MRE11, LOC100630923, CLASP1, TAS2R68P, SPACA9, DYNC2H1, MSL3, ZNF777, KATNAL1, TMEM131L, ZC3H14, VARS2, ITPKB,
RPL10, MYO5A, GLYR1, TNKS, CDCA7L, BICD1, PLXNA3, SMARCA2, KDM4B, CIBAR1, SERPINH1, SCN8A, LOC90834, SLC9A3, RBM5-AS1, FAM216A, ELOA, RPL23P8, CAPZA1, RAP1A, LINC00174, WIPI1, DTX3, CEP41, FGGY,
MDC1, LOC100288152, HIPK1, WDR26, BIVM-ERCC5, ADCY5, PURB, SNHG7, CFAP119, TBXAS1, UBE4B, TNFSF12, LIMS2, NEURL1, NLGN3, GNAO1, LOC202181, PLAG1, NBPF8, ZNF10, NIM1K, ZNF221, IPO5P1, NOC4L, LOC100130548,
RNF40, LOC653160, SETD2, DCLRE1B, ATXN1, MTMR9LP, ZNF608, TLE3, WDR77, LRRC20, PPP1R12B, RRAGD, MAGED1, ESR2, ZBED6, MMS19, ULK1, SLIT1, ARID1A, PRKRIP1, RTN4RL2, ERI3, LRCH4, ALDH7A1, TAF1,
DYNC1H1, RIN3, SETD5, LRRC37BP1, RPS15AP10, PDZD4, MC1R, MBD3, ZNF880, TCEAL9, NPIPA1, KDM8, ZACN, MN1, UBE2Q2, KCTD7, PDZD2, COL5A1, MIR423, ANKRD36C, WIPF1, FAM219A, SDCCAG8, GPR162, ACP7,
ZNF726, FRMD4A, UBN2, DDX42, CIART, LINC01089, SOS1-IT1, DISC1, LINC01521, POLR3E, SOS2, KIF14, ADAP2, SMARCA4, CATSPER1, STK10, PRMT2, COQ10A, MT-TS2, CIT, EBLN2, RSRP1, PRKAR2B, NSRP1, ZNF281,
EVI5L, KHDC1, PHTF1, CASS4, SGCE, OSBPL9, TJAP1, MBTPS1, TMEM40, LINC01126, PRDM11, AP5Z1, NODAL, PHETA2, MNS1, ADORA2A-AS1, LOC100653247, SNORD21, CKAP5, SPOCD1, MAPRE3, TTF2, ATF7IP, ZNF738, ZZEF1,
MOV10, RUSC2, GIGYF1, EXOC4, GPR179, AMOTL1, ICE1, B3GALT6, ZNF862, CEP290, CLEC16A, SPG11, NKAIN1, PALD1, FBXW8, ZDBF2, HECW2, EIF2B3, WDR24, SDCBP2-AS1, PMS2P1, LOC100507437, ERV3-1, RC3H2, SRCAP,
SELENOO, ARHGEF25, LOC100289230, TTC9C, SNORD1A, SKIDA1, ZNF436-AS1, ENTPD4, ERVK13-1, CXXC5, SNAPC1, SPOP, ARL13B, PROS1, SYNE3, SYNGAP1, SOAT2, SPECC1L, TMEM231, ZNF292, B3GAT3, THUMPD3-AS1, CCNL1, JMJD1C, ANKRD53,
TNK2-AS1, KIAA1614, COPZ2, LTN1, WDR27, LRRC8C, HTRA2, REEP2, NUDCD3, LOC100132356, BEX3, LRTM3, SGSM2, MAPK8IP3, RFLNB, RBM27, RASA4B, FER1L5, ADAM19, TBC1D2B, SRGAP2, EXOC7, BAZ2B, APBA1, DCAF15
